Gene list: GOMF_UBIQUITIN_LIGASE_COMPLEX_SCAFFOLD_ACTIVITY
Species: Mus musculus
Database: MSigDB 2026.2.Mm, GO molecular function
Description: ubiquitin ligase complex scaffold activity
Exact source: GO:0160072

Members (9):
- Cul1 (cullin 1)
- Cul2 (cullin 2)
- Cul3 (cullin 3)
- Cul4a (cullin 4A)
- Cul4b (cullin 4B)
- Cul5 (cullin 5)
- Cul7 (cullin 7)
- Ddb1 (damage specific DNA binding protein 1)
- Skp1 (S-phase kinase-associated protein 1)
